Curated Gene Ontology annotations of one organism
Evidence codes: EXP inferred from experiment; IDA direct assay

venom-mediated inhibition of voltage-gated potassium channel activity (biological process, GO:0044562)
- P84713 (Kappa-conotoxin Mo1659): involved in, IDA PMID:15081394

extracellular region (cellular component, GO:0005576)
- A0A4Y5X1A7 (Conopressin/conophysin, isoform 3): located in, EXP PMID:32058072
- P84713: located in, IDA PMID:15081394

potassium channel inhibitor activity (molecular function, GO:0019870)
- P84713: enables, IDA PMID:15081394

toxin activity (molecular function, GO:0090729)
- P84713: enables, IDA PMID:15081394

Organism: Conus monile
